Organism: Homo sapiens
Source: ChEA3 tissue library, heart
Content: genes co-expressed with the factor in samples of this tissue

Co-expressed genes (300):
HS3ST4, SP8, NOVA2, SKOR2, POU3F2, ZFHX3, ONECUT2, STUM, DCD, ZIC5, POU3F3, AMY2A, RP11-17E4.1, CELA3A, TYRO3P, CIMAP1A, PNLIP, CSH2, SOX1, GSG1L, BMP10, AC124312.1, CSH1, PGAM1P11, DDX43P1,
PNLIPRP2, HMGN1P36, RPL7L1P2, RP1-229K20.5, KLF4P1, CTC-479C5.11, TSPAN7, SLC25A6P3, CLPS, MYL6BP1, GULOP, BRD7P4, ZNF652P1, CH17-224D4.1, PTTG1P1, AC104651.3, FEZF2, RP11-49K24.9, AC007919.19, GH2, ST13P12, NDUFB4P11, RP11-674I16.1, AMMECR1LP1, CTD-2299E8.1,
RP11-89K10.2, RP11-462B18.1, PGAM1P6, RP11-574F21.3, IGHV1-69-2, UGT1A8, FOXB2, AC138645.1, OR7E35P, RP11-3K24.2, RP11-250H24.6, IGHV3-33, RP11-809N8.6, HMGB1P47, ATP5MKP1, PCMTD1P7, LYPD4, AC007679.4, NPAP1P2, CPA1, ANKRD30BL, PPP1R12BP1, RPS14P4, HMGCS2, TMPPE,
MC5R, FAM197Y7, NMNAT1P1, RP11-451H23.1, RPL31P63, BTBD9, CTD-2547E10.3, GPM6A, TBCAP1, AC133965.1, RP11-14C10.2, RP11-329N22.2, CELA2A, SAMD13, CTRB2, MRPL15P1, RP11-629O1.3, TMEM95, CSHL1, HOXC11, RP11-115P21.1, ZNF75BP, MAGEA3, RPL23AP31, IGKV1D-8,
BANF1P1, PSMA6P1, RP11-700P18.2, NPAS3, OR8B7P, CTD-2302E22.1, HOXD13, NDUFA3P2, RP11-126O22.9, RP11-748H22.1, USP9YP28, RNASE9, HSPD1P5, FUNDC2P2, KRTAP5-4, KCNK16, RP11-71C5.2, CTD-2528L19.4, RP11-179A10.2, RP1-296G17.3, CH17-60O17.5, OR10W1, CTC-281F24.2, CCL24, CRH,
AC009502.1, RBM22P5, ZNF736P9Y, DMRT3, RPS6P22, GSTA3, MS4A5, RP11-356M20.2, CEBPA, RP11-972K6.1, H3-5, XXBAC-BPG246D15.9, AC005795.1, RPS2P39, RP11-430C7.2, IQCF5, LCMT2, RP11-681L4.2, CTD-2062F14.2, RPL23AP38, GP2, OR4F28P, IGLV3-9, HPCA, RP11-624D20.1,
RP1-168P16.3, PPIHP1, TNP1, GPR62, RP11-113I24.1, RP1-212G6.4, RP11-1029F8.1, FGFBP1, AC092718.1, RP11-655M14.4, CD46P1, RPL18AP8, SHROOM2P1, AC144838.3, AC004980.8, KRT18P23, KLK3, RARS1P1, RP11-321E8.8, TAAR3P, GPRC6A, TTC22, RP11-41L14.1, DPPA3, CCDC74BP1,
SST, RP11-177C12.4, RP5-1173P7.1, RPL23AP61, SOWAHA, U51561.1, TRBJ1-6, RP11-758I14.3, RP11-397E7.2, RP11-325E5.4, NR1I3, PITX1, TRIM53BP, RPS26P54, USP9YP4, EIF2AP4, RP11-603B24.1, PSMD8P1, NENFP1, CIMIP2A, MTCO1P4, RP1-190J20.2, RP11-629O1.4, RP11-69L16.3, RP1-21O18.3,
RP11-706O15.8, OR8B6P, SLCO1B7, MEX3D, AC011513.3, ETF1P3, CTA-125H2.3, TSPYL1, UBA52P8, RP11-164H5.1, OR7E163P, CDY4P, DLX6, DNAI2, SEPTIN14P1, IGHV1-2, SH2D7, GS1-309P15.4, RPL23AP77, PDGFA, KATNBL1P6, RPL7L1P3, TPM4P1, RP11-925D8.1, AC109344.1,
RP11-65B23.3, DMRTA2, TOMM20L, RP11-8L18.3, KMO, CTD-2342N23.2, AC011330.5, UNC93A, NAP1L1P3, RP11-403B2.3, H2AC9P, RPS8P6, CLUL1, OR2R1P, RP13-539F13.2, RBMX2P3, RP11-341N2.5, DEFB129, PTGER4P3, PTMAP3, GPR87, TAF13P2, ZNF859P, RP11-28B23.1, TFPI2,
RPL12P13, DEFA6, SNX6P1, RP11-734E19.1, FTLP8, NEUROD1, GAPDHP54, FSCN3, STK33P1, SPAM1, HOXA13, IGHV3-11, APOC1P1, RPL23AP57, NEFM, RP11-322D14.1, IGHV1OR15-9, RSPH9, RPL10AP6, GPR83, TINAG, RP11-548K12.2, TRAV19, TRAJ37, FAM90A20,
ADAM30, CST4, POLR3DP1, CTB-127M13.1, RPS16P8, IGHV3-60, IGHV3OR16-8, RPL21P129, RP11-290O12.1, CTD-2140B24.4, KLLN, OR52I1, TEX55, FAM133DP, KIR2DL5B, MMACHC, RP11-408I18.9, MED15P9, CTD-2272D18.2, RP11-210K20.6, NACA4P, WNT16, PRG3, RP11-367E12.4, RP11-220I1.4

Transcription factor: HOXC12 (homeobox C12)
